# PMC7924267-media-20.xlsx-down 2-Feature

Organism: Homo sapiens
Source: Enrichr library Rummagene signatures
Set type: gene sets mined from supplementary tables of open-access papers
Resource: https://rummagene.com/

Labelled down (387):
HLA-DQB2, RABEP2, ITSN2, H3-5, TMEM243, TNFAIP8, HSPA8, SHISA8, EML4, TMEM131L, BCL2, ADAM19, KLHDC1, IKZF1, STK17B, BBLN, MEF2C, H4C16, KMT2E, BLK, UBAC2, C1GALT1, TARS3, DIPK1A, MCOLN2,
ITPR1, CXCR4, FAM117B, ATM, SLC9A7, TP53INP1, DAPP1, BMP2K, PTPN1, TXNDC11, MRPL15, AZIN1, CXCR5, OAS2, ARHGAP17, PARP1, SNRPB, CCNB1IP1, H4C9, INPP5F, ANKRD44, RPS7, EZR, WAC, PIM2,
MFN1, TRIO, DOCK11, GRK3, RPL26L1, PLEKHA2, DCPS, RPL39, GRAPL, RIPOR2, H2BC13, MYCBP2, LSM3, MTPN, ALKBH4, ROMO1, GRAP, CNTN5, SPDYE4, SLC17A9, DDX42, HLA-DRA, EEF1A1P5, RPS27, CR1,
USP6NL, FNBP1, SLC6A16, H4C6, LYN, SETBP1, MCUB, RPL14, H3-3A, RPS23, SUCLG2, TRAF5, NUP210, FCRL5, CAMK1D, L3MBTL1, TNFRSF13C, BACH2, DRAM2, HIP1R, PPM1K, MGAT5, MIS18BP1, HLA-DRB5, INSYN2B,
GNG7, H2AC8, BLNK, MX2, PDCD4, H4C15, TUT4, SNX29P2, BCL2L11, RIPOR1, RPS21, COX7C, PIK3CD, EPN2, SP110, ANKRD12, RCSD1, SNX9, LTB, HNRNPA1, H4C4, DMXL1, SLC38A1, RPL30, H1-2,
SIPA1L1, COL10A1, PRDM2, AIM2, CFAP410, PTPRC, CYTIP, IQSEC1, GNG5, H4C8, RAB15, MNDA, PLCG2, DIP2B, PACS1, COMMD6, HLA-DRB1, RPS28, DIAPH1, FAU, JADE3, GNG5B, RALGPS1, HVCN1, TBC1D22A,
IMMP2L, MRPL54, QTRT1, RPL19, RPS15A, IRF8, INPP5D, NUP88, RNF13, MTSS1, SPPL2B, KLHDC4, KCNQ1, AQP11, PAN3, H2BC5, SCIMP, ARHGAP15, ARID1B, PIK3IP1, H4C11, RBM33, PCGF5, DENND4A, GNB5,
POU2AF1, ENTPD1, TMC8, MTERF4, CD79A, CD22, MX1, COL19A1, CHPT1, CD83, SSH2, SMCHD1, SUB1, EHMT1, DOCK2, TXN, IMMT, CR1L, MICAL3, LY86, GPCPD1, SELL, ANGPTL1, PRKCB, WDR37,
TMC6, IFI44L, HDAC9, TACR1, NFATC1, LAPTM5, HNRNPA1L3, STX7, TAF1D, FGD2, RPL18A, BTG1, HLA-DQB1, DDRGK1, MARCHF6, CLEC2D, RPS20, TBC1D5, BCL11A, STIM1, GPR183, CD74, OSBPL10, VOPP1, SLC37A1,
ATP5PD, STAP1, RPS25, RPL23, PAX5, ITPK1, ZHX2, H4C13, FCRL1, ATL2, FNBP4, NSA2, RASGRP2, BRIX1, IKZF3, UBE2D2, RAB30, LRPAP1, TSPAN33, SNX29, RUNX1, RHOH, ATRX, PTPN2, CNTRL,
CEP192, RABGAP1L, H4C1, ZDHHC21, SMAP2, RPL26, PTPRJ, CD37, CTU1, SPIB, CD79B, RPS10, CHST11, RPS13, RAPGEF1, ST6GAL1, NCKAP1L, GALNTL6, SIPA1L3, QRSL1, TXNDC17, CCR6, UST, PTMA, MSI2,
NIBAN3, H4C12, GGA2, GALNT2, RPL32, CYTH1, SNX2, JAM3, DYRK1A, HLA-DRB3, TM2D2, FCMR, HLA-DQA1, WDFY4, ZC3H12D, RPS14, APOO, MIF, NDUFC1, RPL29, RUBCNL, ANKRD33B, MS4A1, SRPK2, NCOA3,
FCRL3, RPL15, DPH1, ANKRD11, RFX7, PCDH9, SEL1L3, SNX8, SP100, RPL34, TOMM7, CCDC106, SNX10, RALGPS2, PHTF2, PPOX, DENND3, RPL12, TFEB, RPS3A, RPS4X, FCRL2, NFKB2, SCAP, HNRNPA1L2,
SSPN, RPS12, H2AC4, CSNK1G2, EEF1A1, RPL35A, B4GALT1, EBF1, HLA-DRB4, ADAM28, RPL9, DCC, LRP4, FCRLA, SESN3, H2BC11, GRAMD1C, AFF3, CNR2, PIK3AP1, RPL27, LHPP, VPS37B, H4C14, ARID5B,
CARD11, BANK1, H4C3, H4C5, MARCHF1, JADE2, YBX1, TUBA1A, H4C2, PLAG1, RPS18, JAZF1, FAM91A1, PYHIN1, LMBRD1, UVRAG, CARMIL1, ARHGAP24, KLHL14, LRRK1, PDE7A, TFEC, CYFIP2, RPLP1, SRPRA,
NETO1, TNRC6B, HLA-DQA2, TMEM131, TAPBPL, DGKD, RPL7, ANKUB1, STK24, AGPAT5, ZEB2, CCND3

Study: PMC7924267
